Gene set: PMC5606335 F6
Species: Homo sapiens
Database: Enrichr library PFOCR Pathways 2023
Study: PMC5606335
Set type: genes read from a pathway figure of a published paper
Resource: https://pfocr.wikipathways.org/

Genes (10):
- G6PD (glucose-6-phosphate dehydrogenase)
- G6PDX
- MTHFD1 (methylenetetrahydrofolate dehydrogenase, cyclohydrolase and formyltetrahydrofolate synthetase 1)
- MTHFD1L (methylenetetrahydrofolate dehydrogenase (NADP+ dependent) 1 like)
- MTHFD2 (methylenetetrahydrofolate dehydrogenase (NADP+ dependent) 2, methenyltetrahydrofolate cyclohydrolase)
- PHGDH (phosphoglycerate dehydrogenase)
- PSAT1 (phosphoserine aminotransferase 1)
- PSPH (phosphoserine phosphatase)
- SHMT1 (serine hydroxymethyltransferase 1)
- SHMT2 (serine hydroxymethyltransferase 2)
